# Other specified nonpsychotic and/or transient mental disorders

Organism: Homo sapiens
Source: Enrichr library PheWeb 2019
Set type: genes mapped to variants associated with a trait
Resource: http://pheweb.sph.umich.edu/

Genes (15):
ANK2, C11orf58, COPS8, DRC11, ETNK1, GPC5, GYPC, IFNA21, RP11-105C20.2, SOX6, TAPT1, TTC34, TTLL7, TUT7, ZIC1
